# NEURODEVELOPMENTAL DISORDER WITH OR WITHOUT VARIABLE BRAIN ABNORMALITIES

Organism: Homo sapiens
Source: Rat Genome Database disease ontology annotations
Evidence codes: IAGP association of genotype and phenotype

A disease characterized by global developmental delay apparent from infancy or early childhood, resulting in mildly delayed walking, variably impaired intellectual development, and poor or absent speech.

Genes annotated directly (1):
- MAPK8IP3 (mitogen-activated protein kinase 8 interacting protein 3): IAGP from ClinVar; IAGP from OMIM; IAGP from ClinVar PMID:25741868

Identifier: DOID:9005897
Synonyms: MAPK8IP3-related disorder; NEDBA
Parent terms: is a Neurodevelopmental Disorders
